Organism: Homo sapiens
Source: Harmonizome dataset DGIdb Drug Targets 2026
Set type: drug
Association: protein-drug associations by data aggregation and curation
Measurement: association by data aggregation

Genes (15):
MAOB, CACNB4, CACNB3, CACNA2D2, CACNA2D1, CACNA1B, SCN7A, SCN11A, SCN3A, SCN2A, SCN4A, SCN8A, SCN1A, SCN9A, SCN5A

Gene list: SAFINAMIDE
Link: https://dgidb.org/results?searchType=drug&searchTerms=SAFINAMIDE
